Organism: Homo sapiens
Source: Enrichr library DisGeNET
Set type: genes associated with a disease
Resource: https://www.disgenet.org

Genes (9):
- RASL12 (RAS like family 12)
- MOG (myelin oligodendrocyte glycoprotein)
- LAMC2 (laminin subunit gamma 2)
- S100B (S100 calcium binding protein B)
- CSF2 (colony stimulating factor 2)
- POLG (DNA polymerase gamma, catalytic subunit)
- HLA-DRB1 (major histocompatibility complex, class II, DR beta 1)
- RBM45 (RNA binding motif protein 45)
- GJB1 (gap junction protein beta 1)

Gene set: Encephalomyelitis, Acute Disseminated
